# Kdo transferase activity

Organism: Pseudomonas aeruginosa PAO1
Source: Gene Ontology annotations
Aspect: molecular function
Evidence codes: IEA electronic annotation

Catalysis of the reactions: (KDO)-lipid IVA + CMP-3-deoxy-D-manno-octulosonate = KDO2-lipid IVA + CMP, and lipid IVA + CMP-3-deoxy-D-manno-octulosonate = (KDO)-lipid IVA + CMP.

Genes annotated directly (1):
- waaA (3-deoxy-D-manno-octulosonic acid transferase): enables, IEA

Identifier: GO:0043842
Synonyms: 3-deoxy-D-manno-octulosonic-acid transferase activity
Parent terms: is a glycosyltransferase activity
